microRNA set: mir-6770
Species: Homo sapiens
Database: miEAA, miRBase Family precursor

microRNAs (3):
- hsa-mir-6770-3
- hsa-mir-6770-1
- hsa-mir-6770-2
